# NCI-H1648

Organism: Homo sapiens
Source: Harmonizome dataset Klijn et al., Nat. Biotechnol., 2015 Cell Line Gene Mutation Profiles
Set type: cell line
Association: gene-cell line associations by mutation of gene in cell line
Measurement: single nucleotide polymorphism by microarray

disease: adenocarcinoma (lung primary) (Cell Line Ontology, CLO_0008006)

Genes (186):
AGL, AIFM3, AKR1C3, AMH, ANKMY1, ARAP2, ARHGAP39, ARHGEF38, ASB2, ASPH, ATG2A, ATOSA, ATP10A, BARD1, BBS1, BICD2, BLMH, BLTP3A, BRIP1, C6orf132, C7orf25, CACNA1D, CARD6, CASP8AP2, CELSR2,
CEP350, CHAF1A, CMTR1, CORO6, CRYBG1, CWF19L2, DAB2, DCAF5, DCLRE1A, DDX24, DDX6, DIDO1, DNAJC2, DPP10, DYNC2H1, EEPD1, EFNB3, ELFN2, ENTREP1, EP300, ERICH1, FANCE, FAP, FAT2, FBLN2,
FBRSL1, FBXO3, FH, FLNB, FUT9, FZD6, GHITM, GPAT3, GRN, GSKIP, HDAC9, HELZ, HEXD, IFI16, IFT122, INPP4A, INPP5E, IRF2BPL, ITPR3, JCAD, KCNQ5, KDM5D, KEAP1, KIAA0232, KIF20B,
KIF3B, KIFC1, KIRREL1, KLC1, KREMEN2, KRT3, KXD1, LONRF2, LRFN3, LRRC41, MAP3K1, MARF1, MAST1, MDN1, MIF4GD, MKX, MLLT10, MMP13, MORC4, MSRB2, MTCL1, MXRA8, MYH10, NAA38, NAV1,
NAV3, NICN1, NIN, NOTCH3, OTUD6B, PAN3, PCDHAC1, PFKM, PHKB, PHLDA1, PIF1, PKN1, PLOD3, POGK, POLQ, POU2F1, PPRC1, PRICKLE1, PRKACB, PROSER1, PRPF40A, PRR14L, QSER1, RAB11FIP4, RAB21,
RBL2, REC8, RINT1, RSL24D1, SACK1B, SAMD9L, SCNN1A, SERGEF, SHC2, SHOC1, SIGLEC10, SIN3B, SLAIN2, SLC11A2, SLC35D2, SLC37A3, SLC66A1, SLC67A2, SMARCA2, SMPD1, SOWAHC, SPOP, SPTAN1, SRCAP, STC2,
STRN3, SYNE1, TAF3, TBC1D8, TDP2, TLNRD1, TLR3, TRIM32, TRIM66, TRPC4AP, TRPV1, TRRAP, TTC9C, TTLL5, TUSC1, TUSC2, UBR3, USP5, WDR36, WDR75, WNK1, WNK2, ZBTB6, ZC3H4, ZDHHC5,
ZFP64, ZFR, ZNF10, ZNF217, ZNF225, ZNF331, ZNF569, ZNF629, ZSCAN29, ZSWIM5, ZXDC
